Set: carboxylic acid metabolic process
Species: Homo sapiens
Database: Harmonizome dataset GO Biological Process Annotations 2025
Description: The chemical reactions and pathways involving carboxylic acids, any organic acid containing one or more carboxyl (COOH) groups or anions (COO-). (Gene Ontology, GO_0019752)
Link: http://amigo.geneontology.org/amigo/term/GO:0019752
Set type: biological process
Association: gene-biological process associations from curated gene annotations
Measurement: association by literature curation

Genes (37):
AADAT, ACOT4, AS3MT, CARNMT1, CLSTN3, CSGALNACT1, CYP1A2, CYP2C9, CYP2J2, CYP2S1, CYP4F2, CYP4F22, CYP4F3, CYP4F8, FN3K, GLYAT, GRHPR, GRID1, GSTO1, GSTO2, HEMK2, MTR, PCCA, PCCB, PCK1,
PLA2G4A, PON1, PON3, PTGIS, S100A9, SIRT4, SLC23A1, SLC2A1, SLC2A3, ST3GAL1, ST6GAL1, TBXAS1
